Organism: Homo sapiens
Source: miEAA, miRPathDB Reactome mature

microRNAs (11):
- hsa-miR-1293
- hsa-miR-3127-5p
- hsa-miR-363-5p
- hsa-miR-4483
- hsa-miR-4690-5p
- hsa-miR-506-5p
- hsa-miR-6745
- hsa-miR-6748-5p
- hsa-miR-6756-5p
- hsa-miR-6757-5p
- hsa-miR-6766-5p

microRNA set: Fatty acids
